Phenotype: abnormal left posterior bundle morphology
Species: Mus musculus
Database: Mouse Genome Informatics, Mammalian Phenotype annotations of single-gene genotypes
Description: any structural anomaly of the left branch of the atrioventricular bundle that separates at the bundle of His, descends the septal wall of the left ventricle and connects to the terminal Purkinje fiber
Identifier: MP:0010566
Synonyms: abnormal left bundle of atrioventricular bundle; abnormal left crus of atrioventricular bundle; abnormal left ventricular bundle branch morphology
Parent terms: is a abnormal atrioventricular bundle morphology

Genes whose perturbation gives this phenotype (2):
- Nkx2-5 (NK2 homeobox 5): Nkx2-5<tm1.1Hkas>/Nkx2-5<+> PMID:26226998
- Tbx5 (T-box 5): Tbx5<tm1.1Jse>/Tbx5<+> PMID:15289437
